Astrocyte, Middle temporal gyrus
Homo sapiens, CellMarker 2.0

Cell Ontology: CL:0000127
Papers: Conserved cell types with divergent features in human versus mouse cortex. Nature 2019 (PMID 31435019)
Tissue: Middle temporal gyrus
Condition: normal

Marker genes (9):
- SLC1A3 (solute carrier family 1 member 3): experiment (PMID 31435019)
- MT1F (metallothionein 1F): experiment (PMID 31435019)
- PRDM16-DT (PRDM16 divergent transcript): reported as LINC00982; experiment (PMID 31435019)
- AOP4: experiment (PMID 31435019)
- ID3 (inhibitor of DNA binding 3): experiment (PMID 31435019)
- SLC14A1 (solute carrier family 14 member 1 (Kidd blood group)): experiment (PMID 31435019)
- DIO2 (iodothyronine deiodinase 2): experiment (PMID 31435019)
- GFAP (glial fibrillary acidic protein): experiment (PMID 31435019)
- FPGFR3: experiment (PMID 31435019)
